Organism: Saccharomyces cerevisiae
Source: YeastEnrichr library GO Cellular Component 2018
Set type: genes annotated to a Gene Ontology cellular component

Genes (22):
APL1, ARN1, CDC42, CHS1, CHS3, GEA1, GYL1, GYP5, LAA1, RHO1, RHO2, RHO3, RHO4, SEC26, SEC7, SIT1, SYP1, TRS85, VID24, VPS21, YPT1, YPT53

Gene list: cytoplasmic vesicle (GO:0031410)
